# CTP biosynthetic process

Organism: Canis lupus familiaris
Source: Gene Ontology annotations
Aspect: biological process
Evidence codes: IBA biological aspect of ancestor; IEA electronic annotation

The chemical reactions and pathways resulting in the formation of CTP, cytidine 5'-triphosphate.

Genes annotated directly (2):
- CTPS1 (CTP synthase 1): involved in, IEA; IBA
- CTPS2 (CTP synthase 2): involved in, IEA; IBA

Genes annotated directly: involved in, IEA (13):
- NME9 (NME/NM23 family member 9)
- LOC483943 (nucleoside diphosphate kinase A-like)
- LOC102151128 (nucleoside diphosphate kinase, mitochondrial-like)
- NME1 (non-metastatic cells 1, protein (NM23A) expressed in)
- NME2 (non-metastatic cells 2, protein (NM23B) expressed in)
- LOC102155863 (nucleoside diphosphate kinase A-like)
- NME6 (NME/NM23 nucleoside diphosphate kinase 6)
- NME7 (NME/NM23 family member 7)
- A0A8I3PX73
- NME5 (NME/NM23 family member 5)
- A0A8I3NY31
- NME4 (NME/NM23 nucleoside diphosphate kinase 4)
- LOC102156116 (nucleoside diphosphate kinase A-like)

Further genes annotated to more specific terms (5):
- CAD (carbamoyl-phosphate synthetase 2, aspartate transcarbamylase, and dihydroorotase)
- UCK1 (uridine-cytidine kinase 1)
- UCK2 (uridine-cytidine kinase 2)
- UCKL1 (uridine-cytidine kinase 1 like 1)
- UMPS (uridine monophosphate synthetase)

Identifier: GO:0006241
Synonyms: CTP anabolism; CTP biosynthesis; CTP formation; CTP synthesis
Parent terms: is a nucleoside triphosphate biosynthetic process; is a pyrimidine ribonucleoside triphosphate biosynthetic process; is a pyrimidine ribonucleotide biosynthetic process; is a CTP metabolic process
Child terms with annotated genes: 'de novo' CTP biosynthetic process (4); CTP salvage (3)
